NONHSAG034302
Homo sapiens, miEAA, NPInter mature

microRNAs (5):
hsa-miR-18a-3p, hsa-miR-18b-5p, hsa-miR-221-3p, hsa-miR-4735-5p, hsa-miR-493-5p
